BMP10 (Homo sapiens): relations recorded in MSigDB transcription factor motif sets

BMP10 has its expression controlled by ETS2; FOXF2; GATA1; GATA3; HNF1A; MECOM; NKX2-1; NR3C1; TEAD1.